Relations of Homo sapiens SH3BP1 in MSigDB transcription factor motif sets, through Pathway Commons

SH3BP1 has its expression controlled by EGR1; EGR2; EGR4; ESR1; ETS2; ITGAL; MYOD1; PAX4; REPIN1; SOX9; SP1; TCF12; TCF3; TEAD1; TFAP4; TP53; ZEB1; ZIC1; ZIC3.